Organism: Rattus norvegicus
Source: miRecords validated targets

Validated targets (1):
- Kcnj16 (potassium inwardly-rectifying channel, subfamily J, member 16): PMID 18258830

microRNA: rno-miR-342-5p
